Organism: Homo sapiens
Source: Alliance of Genome Resources disease annotations
Evidence codes: IAGP association of genotype and phenotype

Associated genes (1):
- LYRM4 (LYR motif containing 4): implicated, IAGP

Disease: combined oxidative phosphorylation deficiency 19
A combined oxidative phosphorylation deficiency that has material basis in homozygous or compound heterozygous mutation in the LYRM4 gene on chromosome 6p25.1.
Identifier: DOID:0111476
Synonyms: COXPD19; LYRM4-related condition; severe neonatal lactic acidosis due to NFS1-ISD11 complex deficiency
Parent terms: is a autosomal recessive disease; is a combined oxidative phosphorylation deficiency
